Organism: Homo sapiens
Source: Harmonizome dataset HPO Gene-Disease Associations
Set type: phenotype
Association: gene-phenotype associations by mapping disease genes to disease phenotypes
Measurement: association by data aggregation

Genes (121):
FANCM, PCNT, RBM10, LIFR, ORC1, PIK3R2, FANCC, KAT6B, KMT2D, CHL1, RFC2, PIGV, DOK7, ELN, GTF2I, UBE3B, FAM111A, FOXG1, MED12, PYCR1, FANCI, FANCG, CHN1, HSPG2, FBN1,
FANCE, BMP1, ZMPSTE24, LMNA, NSUN2, FAT4, SOX9, TBL2, ERCC1, SMOC1, PAX3, BRCA2, ERF, RBPJ, FNBP4, ALX4, KANSL1, GPC6, FANCB, CRBN, KCTD1, RAPSN, ACTB, SALL1, PALB2,
DNMT3A, RAD51C, ANK1, MASP1, FANCD2, BRIP1, FANCL, PHF6, B3GLCT, ATR, ROR2, LIG4, SCARF2, ACTG1, PIEZO2, FIG4, CLP1, TP63, ANKRD11, KDM6A, COLEC11, ADAMTSL2, CUL4B, WDR35, MAP2K1,
BRAF, FANCF, PIGO, ERCC4, DCHS1, SLC2A10, SLX4, BCOR, ABCC9, CEP57, THOC6, BAZ1B, STAC3, STRA6, FOXL2, LIMK1, MAPK1, KCNJ2, MECP2, SALL4, ERCC6, TBX1, TBX15, CRKL, GTF2IRD1,
RAB40AL, MYH3, KMT2A, SIM1, HHAT, SMARCA2, ARID1B, CLIP2, MYCN, BCR, KRAS, MAP2K2, RAB18, MOGS, WNT5A, RECQL4, FANCA, CNTN4, SEPTIN9, GJA1, SMAD4

Gene set: abnormal size of the palpebral fissures
An abnormal size of the palpebral fissures for example unusually long or short palpebral fissures. (Human Phenotype Ontology, HP_0200007)
Link: http://compbio.charite.de/hpoweb/showterm?id=HP:0200007
